GO term: guanine deaminase activity
Species: Bos taurus
Database: Gene Ontology annotations
Description: Catalysis of the reaction: guanine + H2O + H+ = xanthine + NH4+.
Identifier: GO:0008892
Parent terms: is a hydrolase activity, acting on carbon-nitrogen (but not peptide) bonds, in cyclic amidines; is a deaminase activity
Aspect: molecular function
Evidence codes: IEA electronic annotation

Genes annotated directly (1):
- GDA (guanine deaminase): enables, IEA
